Organism: Homo sapiens
Source: CellMarker 2.0
Tissue: Bronchoalveolar system
Condition: normal

Marker genes (1):
- TRDC (T cell receptor delta constant): experiment (PMID 32983174)

Cell type: Gamma delta(γδ) T cell, Bronchoalveolar system
Cell Ontology: CL:0000798
Papers: Re-analysis of Single Cell Transcriptome Reveals That the NR3C1-CXCL8-Neutrophil Axis Determines the Severity of COVID-19. Frontiers in immunology 2020 (PMID 32983174)
